Organism: Homo sapiens
Source: Rat Genome Database disease ontology annotations
Evidence codes: EXP inferred from experiment; IAGP association of genotype and phenotype

Genes annotated directly (14):
- ORM1 (orosomucoid 1): EXP from CTD PMID:34142820
- LPA (lipoprotein(a)): EXP from CTD PMID:34142820
- C1QB (complement C1q B chain): EXP from CTD PMID:34142820
- CFHR1 (complement factor H related 1): EXP from CTD PMID:34142820
- ORM2 (orosomucoid 2): EXP from CTD PMID:34142820
- C1QC (complement C1q C chain): EXP from CTD PMID:34142820
- CRP (C-reactive protein): EXP from CTD PMID:34142820
- C1QA (complement C1q A chain): EXP from CTD PMID:34142820
- LRG1 (leucine rich alpha-2-glycoprotein 1): EXP from CTD PMID:34142820
- VWF (von Willebrand factor): EXP from CTD PMID:34142820
- IL1RN (interleukin 1 receptor antagonist): IAGP PMID:23461376
- HSPA1L (heat shock protein family A (Hsp70) member 1 like): IAGP PMID:15024131
- IL1B (interleukin 1 beta): IAGP PMID:23461376
- LBP (lipopolysaccharide binding protein): EXP from CTD PMID:34142820

Disease: Drug Hypersensitivity Syndrome
Severe drug eruption characterized by high fever, erythematous rash and inflammation of internal organ(s).
Identifier: DOID:9007806
Synonyms: DRESS Syndrome; DRESS Syndromes; Drug Hypersensitivity Syndromes; Drug Reaction with Eosinophilia and Systemic Symptoms; Drug Reaction with Eosinophilia and Systemic Symptoms Syndrome
Parent terms: is a syndrome; is a Drug Eruptions
